GO term: regulation of monoatomic ion transmembrane transport
Species: Mus musculus
Database: Gene Ontology annotations
Description: Any process that modulates the frequency, rate or extent of the directed movement of ions from one side of a membrane to the other.
Identifier: GO:0034765
Synonyms: regulation of ion membrane transport; regulation of transmembrane ion transport
Parent terms: is a regulation of transmembrane transport; is a regulation of monoatomic ion transport
Regulates: regulates monoatomic ion transmembrane transport
Child terms with annotated genes: negative regulation of monoatomic ion transmembrane transport (98); positive regulation of monoatomic ion transmembrane transport (184); regulation of monoatomic anion transmembrane transport (11); regulation of monoatomic cation transmembrane transport (323)
Aspect: biological process
Further genes annotated only to more specific terms: 352
Evidence codes: IBA biological aspect of ancestor; IDA direct assay; IEA electronic annotation; IMP mutant phenotype; ISO sequence orthology; ISS sequence or structural similarity

Genes annotated directly (8):
- Asic2 (acid-sensing ion channel 2): acts upstream of or within, IMP (regulates monoatomic ion transmembrane transport) PMID:14960591 | involved in, IEA
- Wwp2 (WW domain containing E3 ubiquitin protein ligase 2): involved in, IBA
- Gria1 (glutamate receptor, ionotropic, AMPA1 (alpha 1)): involved in, ISO
- Calhm1 (calcium homeostasis modulator 1): involved in, ISS; IEA; ISO
- Kcnc1 (potassium voltage gated channel, Shaw-related subfamily, member 1): involved in, ISO; IEA
- Kcnj1 (potassium inwardly-rectifying channel, subfamily J, member 1): involved in, IEA
- Stom (stomatin): involved in, IDA PMID:22850675
- Scn10a (sodium channel, voltage-gated, type X, alpha): involved in, IEA; ISO
